# protein localization to mitochondrion

Organism: Candida tropicalis MYA-3404
Source: Gene Ontology annotations
Aspect: biological process
Evidence codes: IEA electronic annotation

A process in which a protein is transported to, or maintained in, a location within the mitochondrion.

Genes annotated directly (3):
- MAS1 (Mas1p): acts upstream of or within, IEA
- MAS2 (mitochondrial-processing protease subunit alpha): acts upstream of or within, IEA
- YDJ1 (type I HSP40 co-chaperone): acts upstream of or within, IEA

Further genes annotated to more specific terms (1):
- SAM51 (Sam51p)

Identifier: GO:0070585
Synonyms: protein localisation in mitochondrion; protein localization in mitochondrion
Parent terms: is a protein localization to organelle
Child terms with annotated genes: protein insertion into mitochondrial membrane (1)
